Gene list: PMC3669416-pone.0064838.s001.xls-mHTT-HOXB1 HOXB1
Species: Homo sapiens
Database: Enrichr library Rummagene transcription factors
Study: PMC3669416
Set type: gene sets mined from supplementary tables of open-access papers
Resource: https://rummagene.com/

Genes (322):
ABL1, AKT1, ANAPC2, ANAPC5, APBB1IP, APC, APEX1, ARHGEF6, ARRB1, ARRB2, ASAP1, ATF1, ATF2, ATF7IP, ATG7, ATM, ATRX, AXIN1, BABAM2, BCL11A, BCL2L1, BID, BIN1, BIRC8, BLM,
BRCA1, BRCA2, BRMS1, BTBD2, BTRC, CAMKK2, CASK, CASP8, CCNA2, CCNB1, CCNE1, CCNH, CDC37, CDC73, CDK2, CDK8, CDK9, CDKN1A, CEBPB, CEBPZ, CFLAR, CHD3, CHD8, CHEK2, CHUK,
COXFA4L2, CREBBP, CRMP1, CSK, CTBP1, CTTN, DAB2IP, DDX17, DDX5, DNAJB1, DNM1, DPF2, DVL1, DVL1P1, E2F1, E2F4, EGR1, EIF3B, EIF3C, EIF3CL, EP300, EPAS1, EPHA3, ERCC2, ESR1,
ESRRA, EWSR1, EZR, FAF1, FANCC, FEZ1, FMNL1, FOXO3, GAPDH, GATA4, GNAS, GPS2, GRB7, GSE1, GSK3B, GTF2E1, H1-2, H2AX, H4C1, H4C11, H4C12, H4C13, H4C14, H4C15, H4C16,
H4C2, H4C3, H4C4, H4C5, H4C6, H4C8, H4C9, HAP1, HDAC1, HDAC2, HDAC3, HDAC4, HDAC5, HDAC7, HDAC9, HDGF, HIPK2, HMGA1, HMOX2, HSP90AA1, HSP90AA4P, HSPA1A, HSPA8, IKBKB, IKBKG,
IKZF1, IKZF3, ING1, INSIG2, ITCH, JUN, KANSL1, KAT5, KAT7, KDM1A, KDM5A, KDM5C, KHDRBS1, KLF6, KPNA4, KPNA6, KRAS, LMO2, LRIF1, MAGED1, MAP1LC3B, MAP1LC3B2, MAP3K8, MAPK10, MAPK3,
MAPK8, MAVS, MBD3, MBD3L1, MBIP, MDM2, MECP2, MED1, MED17, MEN1, MLF2, MLST8, MMS19, MORF4L1, MORF4L2, MRE11, MYB, MYBL2, NCOA1, NCOA3, NCOR1, NEDD8, NFKB1, NFKB2, NFX1,
NOL3, NOTCH1, NR0B2, NR3C1, NR5A1, NRBF2, NUCLEOLIN, NUDT21, OSTF1, PA2G4, PAFAH1B3, PARP1, PAX6, PCM1, PCNA, PFN2, PIAS1, PIAS2, PIN1, PML, PNRC2, POLR3F, POU2F1, PPARG, PPP1CC,
PPP2R2A, PRKCA, PRKCZ, PRKDC, PRKG1, PRKN, PRMT1, PRPF40A, PSEN1, PSMC3, PSMD11, PSME3, PTTG1, PTTG2, PTTG3P, RAD23B, RAD51, RAF1, RARA, RB1, RB1CC1, RBBP7, RBM39, RCC1, REL,
RELA, RIC8A, RIPK1, RPL22, RPS6KA1, RRP8, RUVBL2, RXRA, S100A8, SAP18, SENP3, SEPTIN5, SETDB1, SFN, SH3KBP1, SIN3A, SIN3B, SIRT1, SKI, SLX1A, SLX1B, SMAD2, SMAD3, SMAD4, SMARCA2,
SMARCA4, SMARCA5, SMARCB1, SMARCC1, SNCA, SNW1, SP1, SPI1, SPTBN1, SRCAP, SREBF1, SREBF2, SRRM2, SRSF4, STAT1, STAT3, STUB1, SUMO1, SUMO2, SUPT3H, SUV39H1, SYK, TAF1, TAF11, TAF13,
TAF1L, TAF4, TAF6L, TBC1D7, TBP, TCEA1, TCF3, TCF4, TDG, TERF2, TERF2IP, THRA, TK1, TNFRSF1A, TOP2A, TP53, TP53BP2, TP73, TRAF2, TRERF1, TRIM32, TRIP4, TRRAP, TUBG1, UBC,
UBE2I, UBE3A, UBQLN1, UCHL1, UFD1, UNC119, USP22, USP7, VAV1, VDR, VHL, WBP4, WDR48, WRN, WT1, XIAP, XRCC5, XRCC6, YWHAE, YWHAQ, YWHAZ, ZHX1
